Kinase: NEK11 (NIMA related kinase 11)
Species: Homo sapiens
Database: KEA3, ARCHS4.coexp library
Content: genes co-expressed with the kinase across public RNA-seq samples

Co-expressed genes (300):
SPAG8, ABCA13, PRR15, NEK10, ODAD4, CYP2B7P, SAXO2, CAPSL, IQUB, ALDH3B1, RSPH4A, DNAJA4, TPPP3, PLEKHG7, IFT57, MUC20, CCDC191, VWA3B, FRMPD2, ALOX15, SPA17, SPATS1, CFAP210, HIPK3, CROCC2,
PTPRT, DNALI1, WDR38, SLPI, SLC15A2, ATP2C2, TEKT2, LRRC18, ENKUR, SPAG17, FANK1, TOGARAM2, DNAH10, DTHD1, SLC22A4, LRRIQ1, MORN2, DNAH9, PACRG, TMC4, CFAP61, CFAP54, DRC10, TMEM67, AK8,
SLC44A4, OSCP1, EFHB, CDHR4, CCDC187, RSPH9, DNAH6, TTLL9, CFAP100, TTC21A, ALMS1, ADGB, KATNIP, CD164L2, FOXJ1, DNAAF11, SPAG6, CCDC40, VSTM2L, WNT9A, CATSPERD, CDHR3, HSPD1P21, CCDC39, DUOX1,
CIMAP3, DNAH2, NPHP1, SYNE1, RSPH1, NWD1, CFAP184, DRC11, CXCL17, RIBC2, MOK, CELSR1, MORN5, GABRG1, LRRC23, CEP126, ODAD2, PPP1R42, SERPINB11, DNAI3, MUC5AC, TSNAXIP1, CCDC146, DYNC2H1, RABL2B,
SCGB1A1, ZBBX, PROS1, CFAP73, CFAP221, CFAP53, DNAI4, MROH9, CNGA4, BAIAP3, ODAD3, MAPK15, RP1, MARCHF10, PRDX5, CCDC170, CFAP70, TSPAN19, RAB36, ST6GALNAC2, CLMN, EFCAB6, DRC1, CAPN9, RIBC1,
CFAP157, DNAH1, ROPN1L, SPAG16, WDR49, NME5, EFHC2, CCDC190, NEK5, DNAJB13, TEKT4, ERICH3, CCDC78, ANKRD66, TEKT1, ADH7, TCTN2, MAP3K19, TUBB4B, IFT46, HYDIN, CDS1, SPAG1, LRRC43, DNAH3,
DNAI7, CETN2, DAW1, RSPH10B, CCDC33, AQP3, ARMC2, VWA3A, ALDH3A1, SPEF2, CFAP46, FAM174A, DZIP3, CSPP1, MS4A8, DNAAF1, AKAP14, DLEC1, DNAH5, TSPAN1, DRC2, KCNRG, TSGA10, CYP4B1, DNAH7,
CFAP99, GAS2L2, STOX1, TMT1A, SPEF1, DNAAF3, GSTA2, LOC102723475, STOML3, CFAP65, CAPS, EFCAB10, APOBEC4, DCDC1, DRC3, ECT2L, LRRC9, SAXO4, TMEM232, CCDC162P, CC2D2A, IFT140, MSMB, CRACDL, IFT172,
CFAP126, TEX26, TMEM190, TTC29, CFAP45, MUC15, DYNLT5, WFDC2, CYP2F1, CIBAR2, DNAH12, CCDC89, CROCC, CFAP52, ANKUB1, CFAP57, CCDC17, TUBA4B, KIF27, AK7, PRR29, CCDC60, CFAP77, FAM229B, SCGB3A1,
ARMC3, CFAP263, DNAH11, ODAD1, CLXN, SRD5A2, RABL2A, TCTN1, GSTA1, IFT27, CHST6, NSUN7, CLIC6, AGR3, IQCH, CFAP47, DZIP1L, TMEM231, SLC9C2, DCDC2B, PLEKHS1, DRC9, DNAAF6, ARHGAP39, SNTN,
FAM81B, LDLRAD1, EFHC1, STK33, RGS22, TIPE1, PROM1, AGBL2, CFAP206, NHLRC4, MUC16, CHST9, SCNN1B, CFAP43, CFAP144, UBXN10, FAM216B, WDR19, IL5RA, DYNLRB2, DNAI2, GPR162, DRC7, DYDC2, SPATA18,
CACNG6, CFAP91, MLF1, PPIL6, ALCAM, ELF3, WFDC6, TTLL10, ZMYND10, ZNF440, BBOF1, LRRC46, LRRC71, CIMIP2B, LRRC10B, DNAI1, AQP5, ZNF474, DNAL1, MDH1B, LRP11, CFAP44, BPIFB1, FHAD1, RSPH10B2
